Set: regulation of triglyceride catabolic process (GO:0010896)
Species: Drosophila melanogaster
Database: FlyEnrichr library GO Biological Process 2018
Set type: genes annotated to a Gene Ontology biological process

Genes (9):
Akh, Akt, chico, foxo, Lkb1, Lsd-1, Nprl2, Nprl3, Sik3
